Gene set: PMC9814437-12953 2022 201 MOESM3 ESM.xlsx-Up GO2Protein-Gene Name
Species: Homo sapiens
Database: Enrichr library Rummagene signatures
Study: PMC9814437
Set type: gene sets mined from supplementary tables of open-access papers
Resource: https://rummagene.com/

Labelled up (36):
- MAT2B (methionine adenosyltransferase 2 non-catalytic beta subunit)
- TTF2 (transcription termination factor 2)
- DBN1 (drebrin 1)
- APOBEC3D (apolipoprotein B mRNA editing enzyme catalytic subunit 3D)
- NBN (nibrin)
- CYFIP1 (cytoplasmic FMR1 interacting protein 1)
- APOBEC3H (apolipoprotein B mRNA editing enzyme catalytic subunit 3H)
- MRPL50 (mitochondrial ribosomal protein L50)
- RINT1 (RAD50 interactor 1)
- APOBEC3B (apolipoprotein B mRNA editing enzyme catalytic subunit 3B)
- GPD2 (glycerol-3-phosphate dehydrogenase 2)
- NAGLU (N-acetyl-alpha-glucosaminidase)
- NUMA1 (nuclear mitotic apparatus protein 1)
- MYO1C (myosin IC)
- BUB3 (BUB3 mitotic checkpoint protein)
- APOBEC3F (apolipoprotein B mRNA editing enzyme catalytic subunit 3F)
- SF3B3 (splicing factor 3b subunit 3)
- VCP (valosin containing protein)
- DDX20 (DEAD-box helicase 20)
- CUL4B (cullin 4B)
- SCO2 (synthesis of cytochrome C oxidase 2)
- ME1 (malic enzyme 1)
- TBK1 (TANK binding kinase 1)
- KDM3B (lysine demethylase 3B)
- GYG1 (glycogenin 1)
- AHNAK2 (AHNAK nucleoprotein 2)
- NIPBL (NIPBL cohesin loading factor)
- PPIB (peptidylprolyl isomerase B)
- SNRPN (small nuclear ribonucleoprotein polypeptide N)
- SNURF (SNRPN upstream open reading frame)
- SF3A1 (splicing factor 3a subunit 1)
- CPSF1 (cleavage and polyadenylation specific factor 1)
- RAB18 (RAB18, member RAS oncogene family)
- SUCLA2 (succinate-CoA ligase ADP-forming subunit beta)
- APOBEC3G (apolipoprotein B mRNA editing enzyme catalytic subunit 3G)
- PHB2 (prohibitin 2)
